Relations of Homo sapiens FAM186A in curated interaction databases, through Pathway Commons

FAM186A interacts with ANLN (BioGRID) [PMID 31586073]; EGFR (BioGRID) [PMID 28065597]; RYBP (IntAct) [PMID 34316702]; SMARCB1 (IntAct) [PMID 30108113]; USP7 (BioGRID) [PMID 36243803].